gluconokinase activity (GO:0046316)
Homo sapiens, miEAA, GO Annotations indirect mature

microRNAs (3):
hsa-miR-19b-3p, hsa-miR-19a-3p, hsa-miR-375-3p
